GO term: toxin transmembrane transporter activity
Species: Gallus gallus
Database: Gene Ontology annotations
Description: Enables the transfer of a toxin from one side of a membrane to the other. A toxin is a poisonous compound (typically a protein) that is produced by cells or organisms and that can cause disease when introduced into the body or tissues of an organism.
Identifier: GO:0019534
Parent terms: is a transmembrane transporter activity
Aspect: molecular function
Evidence codes: IEA electronic annotation

Genes annotated directly (2):
- LRP6 (LDL receptor related protein 6): enables, IEA
- ABCG1 (ATP binding cassette subfamily G member 1): enables, IEA
